# Al Kaissi syndrome

Organism: Danio rerio
Source: Alliance of Genome Resources disease annotations
Evidence codes: IEA electronic annotation

An autosomal recessive intellectual developmental disorder characterized by growth retardation, spine malformation, particularly of the cervical spine, dysmorphic facial features, and delayed psychomotor development with moderate to severe intellectual disability that has material basis in homozygous mutation in the CDK10 gene on chromosome 16q24.

Associated genes (1):
- cdk10 (cyclin dependent kinase 10): implicated via orthology, IEA based on CDK10 (Hsa)

Identifier: DOID:0070738
Synonyms: ALKAS; CDK10-related condition; growth retardation, spine malformation, dysmorphic facies, and developmental delay
Parent terms: is a autosomal recessive intellectual developmental disorder; is a syndrome; is a Growth Disorders; is a Multiple Abnormalities
